GTF3C2 (general transcription factor IIIC subunit 2)
Homo sapiens, TFLink, small- and large-scale evidence

Targets (3098):
TCTA, AFDN, CCDC71, TMEM126A, PCNX1, ELK4, TRERF1, SLC25A19, MAP1LC3B, MYRF, USP7, KEAP1, ZNF367, LCTL, EBF4, PIM3, CCDC18, MTFR2, GCH1, NUB1, RRAD, MRPL48, HEATR1, FBXO17, IPPK,
TRAPPC3, RXYLT1, FHIP1B, FCGR2A, CSE1L, MRPL39, MFNG, PROSER1, PDGFB, SMARCD2, MRPL35, CCDC43, METTL5, R3HDM1, ZNF615, TYW5, MAPK1, SLC18B1, GUF1, CEP78, XPOT, RTF1, FBXO9, RAB7A, HACD3,
UBXN6, GPR137, SLC23A1, ADCY9, SPIN1, CARD6, FAM8A1, PTH2, CMPK1, KDM1B, ARHGAP5, UTP6, HFM1, ADNP, FGD6, BECN1, ISLR, ANKRD24, EMC6, STAT2, GSTM2, B4GALT3, NAV1, DGLUCY, APOE,
H2AC12, GADD45GIP1, FLII, CDC14B, INAFM1, ACACA, SLC25A44, FANCC, ADH5, VPS13C, EIF1AX, DAPK2, DDX25, TUBB4B, ARHGAP17, RNF14, TOP6BL, CALR3, MAGEF1, SAFB2, GTF3C3, MRPL34, HKDC1, REX1BD, ABCA7,
ERI2, TBCC, TRMT11, ARHGAP4, BBS10, MAP2K1, PREP, LRRC37A3, KAZALD1, IGSF9, MYO1C, ABHD16A, HMGN4, CCDC32, ZC3H12C, ABCB10, BRI3BP, AJUBA, SREBF1, FOXA2, SPEN, ELOVL3, INTS1, NSD2, BAZ2A,
WDR53, RAB20, SUPT7L, ALDH16A1, HGFAC, GLTPD2, PTK6, KDM8, ZFTRAF1, TM6SF1, ST7, FECH, ACTL9, GSR, UPF3A, SMPD4, MDS2, H4C1, DNAJB4, EIF2B3, RPS6, PRTFDC1, CHD1L, TRMT10B, SEPHS1,
NOL11, TTC21A, RASA2, KPNA6, QTMAN, MAP4K1, RIN2, CENPH, MIEF2, SHARPIN, RRM2B, CFAP298-TCP10L, HYOU1, HEATR3, ABCC10, GNA11, RTEL1, S100A1, NIPA2, LSM14B, ZNF296, ARHGEF12, VGLL4, MYH10, F12,
BCAT2, ADCK2, SYT6, FBXO27, PRKAR2B, IGF2BP2, BRD3OS, MIB1, QSOX1, LIN7B, RRAGB, ATAD2, ATP2C2, NUS1, DCTN1, PPP1R35, BBLN, DPY30, AK4, HDGFL2, RAD17, SMARCC2, CENPU, QPCTL, PRKD3,
KCNIP2, PPP1R37, KIAA0319, SPECC1, MECR, QRSL1, RPL31, MDM4, PALM, DNAAF3, BANF1, KRABD2, MOSPD3, RNF168, ERBB3, PDZD2, GAL3ST4, DYNLL1, SNRPG, LIFR, EAPP, CAPZA2, H1-4, EEF1AKMT1, SH3PXD2B,
USP54, PRUNE1, RHBDF1, BNIP2, RUVBL2, UPK2, TRABD2A, RPS14, CYB5D1, PPARGC1B, ZNF671, SETD9, WNK2, MAF1, PYGO2, MRPS35, E4F1, PCYOX1, IMPDH1, TGS1, ZNF343, GIPC2, HERC6, MARCHF8, AKT3,
LTO1, HEXIM1, KDM1A, ERMARD, UBXN8, TEX261, RBM4B, NKPD1, ZSWIM3, VAMP8, TRIM16, SPC24, OSM, LPIN2, SLC39A9, DNAJC19, MFSD12, MZT2A, RRP1B, SETD6, BRF1, C9, PARL, B3GNT5, AXIN2,
CDK6, TTC14, RPL27A, ROPN1L, BICDL1, VPS36, ZNF746, BORCS5, MAPK8IP3, RCC2, INSR, TPK1, SRSF4, LATS2, LTBP3, FKRP, CPA4, CCNT1, MFAP1, BLTP2, GCN1, IGHMBP2, PLCXD1, C22orf46P, H2AC11,
SDF2L1, FBXO42, NUDT14, LMNB1, GNE, LOXL2, PUS1, TNFRSF10A, HEMK1, PLXDC1, LMNB2, APBB1, ENG, CLDN23, POLR2B, MIR9-1HG, CPED1, CTSD, CA13, RANBP9, SMU1, MED18, VPS35L, BOP1, RP9,
THUMPD3, WDR47, MAP3K4, MAPKAPK5, EIF2S2, SPINT2, TRMT13, SPATA2, BCAS4, NEU1, RAPGEF2, OCEL1, SRGN, WDR76, TUBE1, NDUFS7, AHDC1, PTPRS, SPATA33, SAMD11, DZIP3, ELK3, TAOK3, POLR1B, SNRPD1,
NRARP, PAXX, DUSP8, SYNGR3, B9D1, SPN, FBRSL1, ADAMTSL5, MELTF, THYN1, UBE2L6, IL34, CIAO2A, PAIP1, KMT2A, AP5B1, PPP1R15A, EZR, INTS5, APOO, CNN2, NCOA1, SOCS3, AMD1, PSMG1,
NHSL3, TACC1, ERMN, MTHFD1, SLC66A1, RNF187, MED24, ITGB1, PEPD, PLD2, ZNF70, TGIF1, MINDY1, PPM1F, KDELR2, AMPD3, PPIH, POLM, PSMD10, PDF, PRR22, RNASEK, ZFTA, CRTAP, SDAD1,
CIAO3, CSDE1, IST1, MCM6, SYTL2, ZNF100, LRIG2, GRAMD1C, CDKL1, SETMAR, XPNPEP3, ZFYVE28, DHX58, ING1, ANKRD31, ACTR1B, BSDC1, MRPL45, TFAM, KSR1, RANBP6, MRPL33, DEGS1, DPY19L3, FAM220A,
NDUFB6, DOT1L, ARFGEF2, JUN, IBTK, DTD1, TRAPPC2B, ECHDC2, ABT1, CRACD, SLC35E3, FKSG62, GNL3L, LPCAT3, HNRNPF, DDB1, ARRB1, MECOM, MCEE, TKFC, SRC, KIF13A, FAH, F2RL3, DNAJC30,
MOB1A, LYL1, LST1, C1QL4, HNRNPM, TMBIM1, SCAND3, PRKAG2, PCGF2, VPS37D, PTDSS2, METAP1, TUT4, CDKN3, AP4M1, CCPG1, NMT2, SACK1G, ZNF837, MAPK6, ZNF554, RAB1A, ELAVL1, LPIN3, CEP162,
PIEZO2, ZSCAN25, GEMIN4, TJP3, AKAP17A, UBE2L3, CES5A, OGFOD3, CARM1, NOP16, SEPSECS, COL8A2, PAICS, STK25, RETREG2, G6PC3, U2AF2, PRPF39, NUCB1, TTL, DECR1, ZNF395, RND2, RCC1L, NFKBID,
DNMT3A, PSMG4, RBM5, CHRAC1, ENAH, RERE, UNC13D, DNAJC25-GNG10, PHB2, PDK3, DYNLRB1, NOSTRIN, NBEAL2, CEBPG, CDK5, TP53BP2, PGPEP1, RNF24, PSMD11, BRAP, SNX9, PYCR1, HDAC1, SLC35F6, ACTRT3,
VMA22, SCFD1, RAP2C, PNN, KANK3, SLC67A2, SYCP2L, SGIP1, CHRNA3, NBEAL1, SLX9, KDELR1, FAM168B, TPM2, BTN3A2, NEK6, LIN52, CCT6B, BCDIN3D, SQSTM1, SPATS2, DEFB123, ALPL, TPX2, SPTBN4,
DIMT1, DIPK1B, CNOT7, EPB41, RAPGEF1, ZDHHC6, VMO1, CCDC87, PPHLN1, SH2D6, WDR43, UBE4B, RNF111, AGL, POLR3C, DPH7, STK4, COPG1, EEF1AKMT2, GNA13, SEC31A, CD151, ISG15, METTL4, LLGL2,
SCAF8, KLHL17, MGAT2, C5orf15, NICOL1, CASP10, ZNF786, ANKRD23, UQCC3, TACR2, NMNAT3, MAP3K10, HMOX2, SIAE, COQ5, PTCD1, ZBTB6, ZBTB35, PRAME, PPP1R3E, DENND10, UIMC1, PROSER3, BCOR, BCL3,
SESTD1, TRABD, CCT3, STAT3, RPS6KA4, BEGAIN, CDC20B, SLC39A8, GSPT1, CCDC142, RDH12, ALG3, EEIG1, ZNF263, SNRNP25, ATP5MF-PTCD1, PSMG2, ARID2, CTDSP1, GLYCTK, EEF2KMT, NSD1, ERLIN2, ZNF224, NFAT5,
SPATA1, SLC17A5, VDR, SLC30A6, ZC3H14, POFUT3, LOC112694756, CHML, CEP89, CEP164, EPG5, PLAU, COMMD6, ANO8, TMEM127, OSBPL8, ATP5MK, MAPK7, KLHDC3, SLC38A10, PRKD2, SVIP, C8orf88, MIPOL1, TMEM273,
SUCLA2, KIF16B, MKNK2, SEPTIN9, GTF2E2, EIF4A3, ATAD2B, EEFSEC, RSRC2, MIEF1, MYO5A, RPS9, ZKSCAN3, CLPB, NOC2L, HSPA5, BICD1, POLA1, TM4SF19, NRROS, GTSF1, GINS2, GATA1, REPS1, CGB2,
TMEM182, TMEM259, CD83, ALG6, THAP2, RNF125, CAPG, GNPDA2, SMIM26, INSIG1, ZNF681, GNPDA1, TPP2, SSH1, ZMYND11, MTPAP, MIX23, NFIA, SBNO1, LZTS3, WBP4, FSD1L, TEFM, SLC35A5, SOS2,
GAREM2, JMJD6, PSMB3, POLH, CNOT2, CRKL, CNIH3, ZDHHC18, SNRNP35, BMP8A, KRT10, SAMD13, LCMT2, HDGF, PEX3, ARHGAP45, ERCC3, KLHDC4, GINM1, YAP1, AQP7, MBOAT7, BATF2, ENGASE, DCXR,
DNAAF4, DHFR2, GRTP1, ANKRD34A, ZSCAN9, SSC4D, CAPS2, CUEDC1, ART5, PLEKHH3, SPAG5, SLC25A5, ZKSCAN5, ALDH3B1, OGDH, ZNF3, TAF1B, MUC3A, TNFRSF12A, SEC63, DDX39A, RAC1, BCCIP, TRPM7, SUPV3L1,
FBXO6, OPRL1, CCS, AFF1, GLIPR2, ZNF197, GEMIN6, PARP12, CLPTM1, SNU13, CAPN12, MFN1, MEF2B, ANK1, EMC3, PALMD, GLUD1, MEIS2, JKAMP, C1QTNF8, MEIOSIN, ANO6, CRYM, HPS4, DPP8,
H2BC15, PXT1, SAMD15, EML3, UBP1, C5AR1, MED28, LIMD1, ACAP1, KLHL18, SIRT7, GGCX, C4orf36, LONP1, RCOR3, PLRG1, MZT2B, PIK3CB, IL23A, YWHAG, TIMM17A, TMEM179B, KPNA5, ANPEP, FXR2,
DHDH, RBX1, FGFRL1, POLN, KAT2A, OAZ1, NUP50, METTL17, BCAR3, PKN3, GARS1, ZNF775, MIP, CLDN7, ZNF639, RICTOR, SMG8, CLU, ZNF839, DNAJA3, WHRN, USP8, STN1, NUDT17, SLC20A2,
PUSL1, SH3GLB2, AGBL3, SBNO2, ABHD17B, RILP, CKS1B, RAB34, RPL37A, NCAPH, BAIAP2, SEMA4B, MT2A, EID2, GNG5, ADRM1, ZNF619, ARSD, CD55, LHX2, CLEC3A, SF3B5, GAK, FLNB, CISD2,
ENOX2, CPLANE1, GET3, C11orf91, ACAD10, TPD52L1, FCGRT, AP3B1, ERF, MIDN, PTPRU, GNPTAB, DHX30, CDC42SE2, PSMB2, DVL3, B4GAT1, SYT11, ATG101, CCNC, CHID1, CHAMP1, POLR1G, ARL8B, SNX17,
DUSP13B, LRRC58, PPP2R2A, SRSF9, RNASEK-C17orf49, CLDND2, COX6A1, NACC2, LDHB, HMGN2, ZNF12, H2BC4, FAM187A, NDUFS5, LOXL1, SLC22A23, JADE1, KAT8, DNAJC2, DCTN2, LAMTOR4, ECI2, THAP1, PMM1, C17orf75,
TRBV13, RFXANK, AOPEP, PRAM1, ADPGK, NFE2L3, ZNF174, ANKLE2, XRCC1, TG, MRPL40, STH, FAM13A, NOL10, USP22, TMEM234, ADAT3, UCHL5, TMEM37, PIK3CA, UROS, NABP1, DDB2, TIPIN, SMC3,
TBX1, MAFA, SNRPC, CDH1, SLC27A2, DUSP1, RPL10, RUFY2, SRGAP1, ELOA, XPNPEP1, TRIM41, UXT, KANSL3, PYURF, SIRT6, HEY1, MAP4, DEXI, PIEZO1, UBXN2A, MAPRE2, ERP29, AHSA2P, TACC2,
TEAD2, SGPP1, USP48, YIF1B, PREB, ZNF771, NELFA, SPATA20, FKBP8, NR1H2, NEMF, PRKN, KIAA0232, BMPR1A, B2M, SLC20A1, ODAD1, ZNF28, ABHD5, ARG2, AP1AR, ULBP1, KCTD2, DGCR8, LRRC36,
MATK, GCFC2, TATDN3, SPRYD4, BEND6, ZNF551, CNPPD1, KDSR, GTF2H4, ANAPC16, SPMIP6, KAT5, CDK4, DMC1, PLB1, KDM3B, VPS51, MATR3, ALKBH5, ANKRD63, RCL1, ZC3H18, TMUB2, POC1B, SS18L2,
TMED7, IL17RA, DNAJB14, ZNF582, HAUS4, PRKAB2, MIA3, DECR2, ZNF713, PLIN3, DLAT, USP13, RRM1, PRPF4, MEIOB, NTAQ1, PLA2G12A, MUC1, CD82, GIPC1, SLC25A39, INPPL1, FAM131A, KISS1, MKRN2,
NIF3L1, TTI2, S100A13, MMACHC, UTP25, TSTD3P, IQGAP2, GAS2L1, YTHDF3, AKR1B1, MLLT1, FAM171A2, PTPRJ, CREBZF, RSAD2, DYNLT2, GLUL, C15orf61, RAB40B, NARS2, TMA16, MDH1B, TTI1, CDC50A, VMP1,
C19orf67, RASAL1, AARSD1, PPP1R3D, CALM1, MARCHF2, ZFYVE9, LINGO1, ARHGAP27, RASGEF1C, CPEB3, DROSHA, RAB33B, AURKAIP1, ZNF510, PIGN, ACSBG1, PTPN12, PAQR9, TMED4, SNX31, NKIRAS2, TMEM242, DLX2, ELAPOR1,
CLCNKA, VARS2, DNAAF19, FMC1, ZNF573, TBC1D2, SCCPDH, KNTC1, TMED9, NBAS, METTL26, ANAPC5, ZKSCAN8, RAD51, BRD3, CFAP276, RFK, METTL16, PRKCA, ZNF77, PLEKHH1, ATP6V1E1, VPS28, ANKRD42, CMTR1,
RAB5C, SPA17, RBIS, TMEM106C, KLF3, CASTOR3P, AXL, TRAF4, HSPA6, ZBTB5, AP3M2, ADSL, ATP13A2, RB1CC1, WDR90, DDX47, HTATSF1, FBXO46, INPP5B, ANKS3, SLC25A20, PLK4, NUP188, C4orf46, ARHGEF11,
CACHD1, CCNE1, TAL1, GABARAPL2, ARV1, CENPM, ZNF438, RPS6KC1, PJA2, UQCR11, SNAI1, EFHD2, SOS1, RNF38, RUNX2, PCED1B, KANSL2, BLTP3A, PPP1R13B, ZNF517, CDH24, ABCC5, LPCAT2, RPL23A, BBC3,
SLC4A11, ADTRP, GET1, ST3GAL5, PNPLA6, ARMC7, TRIM7, TPM4, TCFL5, GRSF1, GADD45B, POMGNT1, EMID1, SLC26A2, DAGLB, NYAP1, ARNT, USP42, SCARB1, CMTM3, WDR31, CBX1, CSKMT, MICAL3, MTCL2,
CDK9, ATP13A1, GRAMD1A, HINT3, KIZ, CMIP, LSM5, PNRC1, EIF3B, BPHL, RGS10, ECH1, PIAS3, RELCH, IGF2BP1, SERPINF1, EPHB4, CCDC68, MICALL2, FAM161B, PLCD3, ABCD1, CFAP54, ABCA2, DNAAF9,
PER1, TMEM134, TSPAN1, PAN2, FNBP4, CDT1, CAST, NCOR1, KMT5B, BMP1, EHD2, RAB8B, PTK7, SCAMP2, TAF9, ZNF391, PTP4A2, PPAN, MED1, CACTIN, SFT2D3, EXD2, DENND3, PDPK1, H3C1,
CXorf58, TRAPPC2, PRPSAP2, MIF, RHBDL1, TSHZ2, PSMD5, ITPRIP, ZYX, PRMT5, CALM3, MEX3D, TMED8, ZNF641, ZNF177, RHOT1, EPS8L1, ERCC2, CPD, SEC13, MAP1A, HOOK1, MMP17, KISS1R, ZNF718,
TLR5, CNNM4, CPNE2, FIP1L1, SLC27A4, PITPNA, MRPS15, DMAP1, MAPDA, SBDS, TBC1D32, ACOX3, RPS19, SMIM19, WDR59, ZMYND19, IQCE, COMT, C14orf93, PC, COX5A, MESD, CD19, TIMM10, DHX15,
POC5, RFFL, PTCD2, H1-2, DNAJC11, ACAP3, ACSS2, RAB11A, POLR3K, ZBED8L, GLDC, SNX12, CCNF, VSIG10, COQ6, CPNE7, SUMF1, IFI16, ST13, N4BP3, CTSB, HIRA, BCAS2, EGR1, GAMT,
HSPB1, SNAI3, PLEKHA3, NOA1, CARS2, DCTD, PLCG1, CDC25C, SLC25A35, CRLF3, ELOF1, EXOC4, ATP5IF1, C8orf76, RPF2, YAE1, ZNF322, MON2, STMN1, TYK2, PIGL, PSAT1, MAJIN, MYBL1, AARS2,
CHLSN, EMC10, TOP3B, ATMIN, KIFC1, MAP2K5, CCDC136, GFAP, HJV, ZNF398, BICRAL, CENPL, MAPK9, GIGYF1, ZNF254, CHCHD1, PDS5B, EGLN2, COMTD1, PPP2R2C, TM7SF3, SF1, DHPS, RPP40, MRTFB,
RGS5, NIPSNAP2, ATG4A, ZNF500, MTA3, XKR8, DPF1, EEF2K, C6orf47, RFX2, RAB11FIP1, GTF2I, GRHL3, PPP3R1, LARS2, AURKA, YDJC, RFC2, COX6B1, KBTBD3, TPMT, MAPK14, UVRAG, NUCKS1, TICRR,
FBXW5, NOMO1, RNASEH2A, SCNN1A, HAPLN2, CIAO1, ALDH1A2, SLC25A10, EXOC7, PINLYP, TMEM161A, FLVCR1, DYNC2I1, TEDC1, ZNF408, FBXO44, TAB2, CRAMP1, CELSR2, CTNNAL1, RTN4R, RBBP5, KATNBL1, UBE3D, SAMD8,
TMEM68, MCM3AP, ALMS1, PIGU, QTRT1, EXOSC6, ZFC3H1, SDHAF4, MIGA2, PLAUR, PRRC2B, ZC3H6, RTBDN, ZNF121, DDIT4, PRMT9, GGA2, SCML2, TRIR, MGAT1, RUBCN, ACTR3, RHOA, TMEM198, REV1,
MYO6, NEK2, SMCO4, UBALD2, CIP2A, DPEP2, NRBP1, HDAC6, ZNF449, ZDHHC12, RCC1, TFB1M, KLF6, PPID, CALM2, TYW1, ZNF318, TRAK2, RTN4IP1, RBM15, NDUFB10, COX15, BTG2, CROT, SHC4,
CILK1, BIRC5, FASTKD5, RABGGTB, PARN, LPXN, HLA-DPB1, ZFP82, LRRC25, CFAP20, ILDR1, SLC43A2, ACTL6A, TMEM14C, KIF3B, CFAP73, ZNF555, SERINC3, LURAP1, FUZ, WSB2, PUS7L, SLC25A16, TMEM214, GUSB,
ATP5MC1, ZNF597, UBR3, KXD1, CRYZ, PRC1, RFC1, ABRAXAS2, GGA1, CCDC106, UNG, PLLP, HES4, H2BC5, LEPR, RDX, GATA6, PRDM11, SH2B3, CTDP1, RBM12B, NIFK, CTTN, MYH9, RBM3,
MED13L, NMT1, CACNB1, IPO9, ADAP2, METTL1, MFGE8, FEM1A, PPRC1, AQP6, KIDINS220, JPT2, FAM53B, TFCP2L1, MAPK1IP1L, LPCAT4, PLEKHJ1, EEF1D, UBE2K, TCF3, NCF4, VAMP1, FXN, RPL3, ITGB3BP,
TMEM91, ERCC1, RNF146, ZNF14, CDHR2, KCNQ2, SRCIN1, KIF19, PIK3AP1, SERF2, PHF19, CHCHD10, PPP1R14B, SNF8, MORF4L1, OLFM2, KANSL1, CLEC16A, BRAT1, NPRL3, SRGAP3, HECTD1, RAB30, RPS29, COPS4,
PUS7, RACK1, NOL12, KNL1, CD58, ITPKC, PSMB6, ZNF143, CTHRC1, DNASE2, MEA1, GLB1, UBE2V2, SMIM14, ELL, METRN, SPRY1, KHDC1, RNPEP, LRRC8C, ECSIT, KIAA1549, NCBP3, DGKZ, KMT2B,
TMEM160, MBD5, WDR12, TAB1, ZYG11B, KIF11, OTUD7B, HIBADH, CDC37L1, CCNY, UBC, ENTPD7, SH3BP5, GIPR, FKBP1B, RSPRY1, PPP1R8, BLOC1S3, DST, KLF11, SFN, SYT5, STEAP1B, ERCC6L, YME1L1,
CFAP418, LPGAT1, TJP1, YPEL4, MED30, KCTD5, CALHM5, GORASP1, STX17, LTA4H, NT5C, UBR5, CATSPERD, MAST1, ARSA, PVRIG, PLCB3, WNK1, IFT38, CENPS, OXSR1, CHST12, SELENOM, STK38L, DGCR6L,
FOXM1, CCDC126, LZTS2, PHF2, PLSCR2, RHOT2, RDH13, SGTB, ARHGEF19, TBC1D5, YWHAH, MRPL38, SLC16A1, IP6K1, NRM, LASP1NB, PIM1, PRSS27, ZSWIM4, NOSIP, S100Z, HSD11B1L, NAE1, GAN, PNKP,
RBM45, TSPAN31, DDHD2, SMTN, DOHH, PLBD2, TNFAIP8, PALM3, DDRGK1, SYNPO2L, CSTF1, ZNF467, RAB5IF, MRGBP, LIN9, PDCL3, GLTP, ALOXE3, HSF4, THAP8, TMEM138, LPAR2, HNRNPLL, TSEN34, SEC24B,
C3orf38, GALNT6, AIFM3, RGS14, SLC8B1, LY6G6F, ARFGEF1, CHPT1, RIGI, NUF2, POLD4, PACRG, RNF220, CKM, GPAT3, ART1, TBL2, SNUPN, ARRDC2, TMEM175, ZSCAN10, SRRM5, IFT56, WDR6, SMIM3,
CIB2, THEMIS2, INKA1, SACM1L, FNDC3B, RNF10, COPS5, CNTRL, ANKRD52, MYO15B, BUD23, B3GNT4, SIL1, API5, CYBC1, GTPBP3, KIF17, RIOX1, MAFK, CDC42SE1, PDCD6, MGAT5B, RNF115, CCDC159, MLKL,
AGTRAP, DHX34, DHCR24, ZDHHC17, GALNT5, GON4L, HS1BP3, SFT2D2, MSI2, RND1, POLR3E, HDHD3, DUSP18, RWDD2B, PITPNC1, HMGCR, PLEKHA2, SCMH1, TARDBP, XRCC2, DNM2, ILF3, BCL7C, STK32C, KIAA2013,
CRLF1, NANP, TMCC2, DDX28, MTFP1, PGBD3, DBNL, PXK, ITGB4, TPM1, NANS, FKTN, TTC21B, MBLAC1, USP53, PAMR1, PABIR1, RPL7L1, RCCD1, UBE2H, CCL26, VPS52, APOC1, TIPE1, RASGRP4,
AKAP12, MIOS, TSACC, NOTUM, PHF11, ITGA10, KYAT3, SYCN, NAXE, C1orf56, STXBP2, STX16, WAC, C11orf21, SPACA6, NBR1, FOSB, HSF2BP, TNFRSF19, CCDC107, HSPB6, PSMG3, CRK, CEACAM16, RASGRP2,
JUP, LRP3, GMDS, PPARD, RC3H1, SRP14, P2RY1, RNF185, ADGRG1, SUPT16H, MTMR14, KIF1B, PACSIN1, ZSWIM9, TXLNG, SLC38A1, NOX1, ZC3H10, DEDD, CCM2L, SSUH2, RELB, PI4K2B, MYNN, HAGHL,
ANTKMT, SNX29, LDLRAP1, RCN3, SPMIP8, DDI2, STX1A, IDH1, SEPTIN5, WIPI2, SLC9A7, RNASE4, ZNF326, SH2D5, PBLD, SAR1B, DLX1, KLHL20, LRRC37B, PRRG2, EPOR, BTBD7, ARHGEF16, PDE4A, NUDT6,
MANBAL, SLC9A5, RAB3D, RPRD1B, RBM17, CCDC117, HCN3, COPB2, TATDN1, AP2S1, ZNF23, COQ7, HYAL2, SHC2, PKMYT1, GMFG, EDF1, ABHD3, ZFAND3, TMEM92, MLLT6, ZNF589, ARID3A, ATXN2L, S100A4,
MED25, CORO7, C2orf68, CLDN14, LRRC20, BCAP29, PHTF2, RNF216, LRRC41, PET117, HAX1, CPNE8, CEP76, CLCN3, COQ3, DMPK, TTLL1, AKAP19, ACOT8, SMG6, GPR176, MCRIP2, FAM78A, MDM2, EXOSC8,
CDK20, PGAP4, ANKRD50, TRIML2, SETD1B, BATF3, PIGX, CES3, TFCP2, FANCA, CRELD1, TPD52L2, TIGD5, FBXW2, KLHDC10, NCAM2, DGKG, LUC7L2, CELF1, VPS53, H2AC4, PNMT, CDC42, SRRD, COX20,
TAOK1, VANGL2, ALG9, COMMD1, ATP5MF, FUBP1, VCF2, CFAP36, MTREX, TMPPE, COXFA4, CLP1, ZNF707, PHYH, GTF2F1, MUS81, KLHL27, RPP25, GABARAPL1, NCBP1, PAAF1, KCNH4, TEX38, TRIB2, MACROD1,
RAB2A, KIF9, ADGRB2, RPL28, RPS8, NME4, LMO4, HLCS, SPOCD1, GATD1, MTOR, SYT10, TRIM58, SLC33A2, ZNF622, NSRP1, PSMC3IP, ZNF300, PSMC2, BCAT1, MKLN1, RPL36, FAABTP, TOR1B, CYP4F22,
ARHGEF1, TET1, EPB41L4B, SAT1, PHF10, KIAA1328, LASP1, DNAAF8, RRBP1, RMND1, FAM229B, CASP6, SORD, NSUN3, ZER1, ZFYVE21, ST6GALNAC4, POGZ, LMBR1, TCP11L2, CRCP, FTCDNL1, SLC31A1, SAR1A, TRPC1,
TSEN54, EIF3I, PCCB, POLD1, SRRM4, CD72, RPS12, PEX14, KIF20B, COA4, SYT17, DCAF13, ETV2, GTF3C2, DRG2, CCT4, RPS10-NUDT3, KMO, FCHO1, MSANTD3, SHOX2, MAP4K4, ZBED11, ROM1, ZNF581,
SLC4A2, ACAD8, RHEB, PITPNM1, CDK11B, SCAMP4, ZNF585B, GORAB, USP39, NECTIN2, IL5, FKBP10, KIAA0513, ST7L, MVD, DNAJC25, TOMM20, SLC25A6, CHMP6, NBL1, HMBS, PRR5, KLK8, UTP3, FOXA3,
PTGES3, EMP3, CALU, SMARCE1, EIF5A, SKIL, PRXL2C, PAOX, HEXD, DOK4, HELLS, WASF2, SMAD2, ZNF324, ASF1B, CLCC1, HIBCH, TMEM125, KLC3, MAML2, RGS19, NOP14, MRPL15, CCT5, BRMS1,
ANKRD40, PRKAB1, JAK2, SNX3, SH2B1, RPL19, GLS, TMEM221, NCLN, ZNF273, PPIL3, SH3GL1, ROCK1, TTC13, CTSF, TMEM87A, PRDX6, FBXW9, ATG3, DDX3X, RNF207, SYBU, ZFAND1, TBC1D20, MEMO1,
CGB1, COMP, CCNB2, GARIN5A, GAB1, TSR2, LYPD4, PCSK4, SETD7, ZNF227, PAXIP1, SF3B3, CYB561, MCM7, KLHL5, USP4, PRPF40B, ZNF184, PPP1R2, ITGB2, SLC25A21, BCKDK, YJEFN3, FOXN4, GRIN3B,
TXN2, ZNF341, FAM162A, TLCD3A, ANKH, SLC8A2, HERC3, CNGB1, P3H4, FBXL8, KCTD19, H2AC25, MTG1, CACNB3, CUX1, PTPMT1, HCK, CDC20, PEAR1, KMT5A, KDM4B, TAF1C, ADRB3, EIF2B1, DNAH2,
FRAT2, ASB8, TRBV14, ANKRD9, PIGY, BICRA, GAL3ST1, RPSA, MAIP1, APPBP2, USP47, MBD6, ZBTB17, NUMA1, YBEY, PEMT, GINS4, L1CAM, DDA1, SEC61A2, NCOA7, ZNF45, GLRX, SNX11, AP5S1,
CYB5D2, KLHL32, CSRNP1, PFAS, CFB, CCSER2, KATNB1, ASRGL1, ANAPC2, ANXA6, PDHB, RPLP0, PPP2R2D, PIGQ, ELL3, LRRC8E, RPA1, ZNF675, TYRO3, WDR45, OSTF1, IRX5, TGFBR3, DUSP22, ARFGAP1,
TTC39A, TIMM8A, KAT2B, SAMSN1, RAD1, EML2, MYPOP, ZFP69, STARD9, ARSK, OFD1, FMR1, SLFN12L, RSF1, JAGN1, PRMT3, AAAS, CD81, ATG2A, DEF8, MIF4GD, CYB5R3, BANP, PRRC2C, CBX6,
LSM2, ZXDC, PANK3, MCFD2, GRK6, FYRD1, NOM1, ZNF213, NR2F2, SLC10A3, SMARCD3, CPTP, KLHL12, CDC42BPG, AGBL5, EMC4, RIT1, VAMP2, MTHFSD, DENND4C, CA2, TP53INP2, ENTPD6, CACNA1A, B4GALNT1,
SHFL, SLC29A2, CHD7, UQCC6, TP53I3, RPS21, PPP1R3B, CTR9, NSL1, HERPUD2, GPN3, HAUS3, STOM, LIMS1, ABCC1, TBC1D22A, GPBP1L1, ZNF385A, UBE2E3, KAT14, SEC61G, CEP120, PPP6R3, ZNF425, CGAS,
PLIN4, SLC17A7, ZNF346, PFKFB4, IFT140, RSPH14, UGGT1, GALNT11, ZNF700, FCHSD2, LEF1, PRICKLE3, RSBN1L, C8G, CPSF1, OSBPL6, UBASH3A, VARS1, KARS1, NOTCH3, FAM13B, TSLIG3B, NOP53, HDGFL3, LRRC27,
CPT1A, PRPSAP1, ADGRB3, TIA1, SYT3, DPCD, HDAC5, NMRAL1, MEOX1, TRAF2, SYTL1, DMAC2, MYORG, NEIL2, MRPL58, ZNF580, POLR2D, NEK9, BPTF, HES1, CCDC88B, PLIN2, NXPH3, KLRG1, RPS6KA1,
LIAT1, ELANE, FUCA2, ATAD1, PUM1, CSTB, MSRB1, PTGS1, IFT43, NACC1, SNRNP70, RNF114, ZZEF1, RIF1, PLEKHF1, ALDH7A1, TK1, RAG1, EIF3D, FSCN1, CTC1, TGFB1, BMI1, PIDD1, ESCO1,
BUB1, BORCS8, ANKRD39, CNIH2, STXBP4, MRI1, ZNF561, ZNF764, MTMR10, UBE2J2, FBXO3, EZH2, RAB11B, SYNE2, PSMF1, GTF3C6, EFR3A, MRAS, DMXL2, ZNF789, SRRM1, SH3BGRL3, CYP4F8, TERF2, CCNB1IP1,
SUZ12, NIBAN1, ALKBH7, MAML3, TRMT1, SRSF3, ICMT, HSPB7, FDXACB1, CENPW, ARRDC4, SELENOW, HPS1, MARCHF9, TICAM2, GTPBP2, AK6, GDE1, JMJD1C, MTTP, PGLS, NMRK2, DHTKD1, SLC25A32, SP7,
ZDHHC20, NELFB, N4BP1, HEXA, ANKRD13D, ESYT1, ZNF41, ZNF587B, RABGEF1, TRIM65, UNC93B1, DEUP1, BOLA3, TMC8, SEPTIN2, DIAPH1, TBC1D13, DACT3, OTUB1, LTBP2, CTDSPL2, FARP2, XRCC3, ETFA, PABPN1,
CCDC116, LSM12, RASSF5, FLOT1, IL40, ECE1, PRKDC, NDUFAF4, EML6, DENND6A, RSRC1, RNF214, ASH1L, SETD2, HEXB, ASAP3, GMFB, EI24, HBS1L, DHX29, TSC22D4, FBXO22, TAF2, YWHAE, NUMB,
TRAPPC14, NDRG2, EFEMP2, EIF2S3, REEP6, TICAM1, TMEM150A, RASIP1, FAAP20, RNF113A, ACVR1C, RPL3L, U2SURP, PLK3, RRAGC, DIDO1, NAP1L4, TM2D2, HPN, NAT1, FNIP2, PSMD3, ZC3H15, NHLRC3, JMY,
ATP6V0E2, IMMT, NUDT18, ATIC, PRSS16, ADORA2B, CTSS, PFKFB2, COQ8B, ATG5, FMNL2, MTX1, MLXIPL, UHRF1, GSDMD, PRDX1, APC2, WDR73, TINF2, VEZT, MYPN, EIF4ENIF1, FKBPL, VPS11, TMX2,
TRPM4, ZNF583, WEE1, SLC61A1, NLRX1, TRMU, TAFA2, CTPS1, CDC42BPA, C11orf98, ZNF692, MYO18A, SLC25A53, WFDC3, AP2A2, ACSF3, HOMEZ, NHLRC4, FLCN, DRAM1, MYADM, CHMP7, AAMDC, ATP5MJ, MPV17L2,
CIRSR, POT1, NICN1, CNST, FICD, VKORC1, TNFRSF18, TCN2, NDUFAB1, LRP8, PLEC, BHMT, FBXL17, RCAN3, M6PR, BCAP31, ZNF611, DEPDC7, FAM111A, PMS2, RANBP1, RFX1, MASP2, DMGDH, MADCAM1,
PHETA1, ANKIB1, DCAF10, PLEKHG5, ZNF207, ANKS6, CRTC1, PDXK, GNG7, GPX8, HNRNPK, PRR16, ESAM, SPIRE2, CMBL, ENOSF1, RABEPK, KPNA4, B3GNT3, VPS9D1, APBA3, MMP2, WDR62, CCDC12, XPO5,
PRMT6, ZBTB3, MPHOSPH10, PLEKHA6, TM4SF1, YAF2, MRPL21, RIC8B, SLC26A9, ALOX5, TMEM120B, MRPL54, ZNF613, SNW1, EEF1A1, NDST1, GCLM, PRAG1, NAA20, CDK5RAP2, CENPS-CORT, PPT1, PSTPIP2, HES7, CYRIB,
TTLL12, HPS6, UNC45A, DENND4B, NDUFB3, NELFCD, TRAM1, LAMTOR5, TMPRSS9, USF1, CCDC112, CFAP251, SLC4A1AP, CSK, SPMIP4, HIGD1A, SIRT4, ITK, STXBP3, LMAN2L, GHITM, UPP1, MTHFD1L, C5AR2, LEPROT,
ANXA2, SYDE2, H2AZ2, ZBTB7B, HSCB, RHPN2, CIZ1, KIF2C, AGK, SGPL1, FHIP2B, NR4A3, SAP30, APBB2, RAN, VKORC1L1, FERMT3, CCL24, CAB39L, ZFX, MBNL1, SCGN, PLEKHG2, PKN1, EFHD1,
ALDOA, CYTH2, BLTP3B, ISYNA1, ADAR, SLC41A2, POC1A, CARD11, RNGTT, HNRNPA1, SHF, TMEM167B, PIGZ, TFB2M, STMP1, MAN2B1, GXYLT1, PCNA, PIR, RPS24, TRMT112, NMRK1, CMC2, PLD3, NIPA1,
DUSP10, TMEM200B, CHMP1A, KLF4, ALDH1B1, APAF1, USP45, ODR4, CCDC163, ERMP1, VPS45, MAGEA8, UNC79, ATPAF1, PIH1D1, ANG, CASKIN2, GSTA4, C19orf25, SFI1, RGS9BP, GYS1, PIK3R2, TMEM50B, NRTN,
CEP131, RAB8A, CNOT10, TRAF3IP2, DOCK7, SMNDC1, SEC11A, METTL22, C1orf146, CTPS2, TBL3, SMYD4, ATF1, VSIG10L, C11orf65, FASTKD2, NR2C2AP, PCBD2, ZNF514, CDKN2D, KCNJ11, MCL1, NTMT1, KCTD15, DLG2,
BIRC6, DYSF, XK, GCHFR, SEC22A, TRIM36, SLC30A4, MAP4K2, MAPRE1, INTS11, GBA1, KHK, MASTL, C5orf24, SH2D3A, GGH, MYO18B, RPTOR, ZBTB26, LBHD1, OIP5, C19orf12, PEX10, EPHX1, F2R,
ZNF696, SZRD1, SDHD, ZDHHC7, ATG4D, FBXO2, SLC1A5, NRF1, GUCD1, WSB1, ECHDC1, NDUFAF1, NQO1, KIF1A, TMEM250, C18orf21, PIGM, ATP5MG, MICU2, SLC35E4, THBS3, TMEM237, SIKE1, EIF2AK4, EIF2D,
MORC3, PRKCQ, SHMT1, AP3S2, ZFP62, ASPM, NEMP2, ZNF490, SLC35F2, AQR, CLDN6, EIF3L, VPS72, HSD17B11, NUDT3, ASAP2, ZIC2, FOXJ3, AKIRIN2, CCDC42, DNM1, COMMD10, CHMP2B, NEK7, ZSCAN29,
SSX2IP, TAPBP, DLST, SPAG4, UNC5B, LCMT1, SCRN3, PSMB9, RNASEH1, ENTHD1, RBM10, NSMAF, H2BC12, KLHDC2, ITGA3, DCAF8, RHBDD2, UBOX5, FRY, IARS2, STAG1, MSL2, MPP2, OSBPL11, MRPL42,
SULT2A1, EP400, TPR, KCTD20, CDIPT, ARL4A, IDH3A, CEP83, MVB12A, DPF2, ACOT7, IL6, TARS2, TRADD, EIF4B, ZNF410, MTMR4, VPS33A, SLC7A2, SPATA2L, SPACA9, AKR7A2, RNF144A, WIPF3, TRIM14,
IL20RB, MIB2, RAPGEFL1, HBEGF, USP15, NOXA1, NFE2, HSD17B6, RO60, MICAL2, PGAM1, L3HYPDH, DOLK, NARS1, MCM4, ADAMTS2, RPP38, OSGIN2, FAM53C, NKAIN1, RPL26, TMEM54, CFAP68, SCAF11, INTS15,
PGBD1, CHPF, SEC14L5, NFE2L2, CENPA, AKAP1, SON, TCEA1, SLC35B1, KCND1, DNAI4, SLF1, ADAT2, FAM133B, TLDC2, SYP, KTN1, AASDHPPT, PABPC4, CCDC78, MRPS27, KCNK5, NF2, GABPB2, ZMIZ2,
RPL35A, ALG5, RTN4, RPL6, CFLAR, IFT122, SH3GL3, SASS6, PHKB, STIM1, FOXK2, ZNF511, CAPRIN2, STX16-NPEPL1, FBXO4, DNTTIP1, PKIG, EPC1, TSC22D1, SMAD3, NAPA, PIERCE2, ZFPM2, RHOF, ATL2,
PDCL, CYREN, ERCC6, TEAD1, KLHL22, LRP5, AHCTF1, FAM241A, TIMM22, POLG, CPSF4, DYM, PPP1R3G, C9orf40, PTGES2, NAA38, HNRNPD, PBX2, C1QTNF6, PCSK7, HCST, SAP30L, SLC12A6, CABLES2, ULK3,
TXNRD2, EIF4EBP2, PIP5K1C, IQSEC1, ATP6V0E1, SF3A2, TENT2, POR, SIAH1, LRTOMT, LRCH3, ITSN2, MPHOSPH9, PORCN, SLIRP, REXO5, SIRT1, CARF, RIPK1, GM2A, CLASP2, GPCPD1, EFCAB7, RPS10, MPZ,
APRT, AKNA, TMEM51, ENSA, SART1, PRMT1, TENT4A, HYKK, WDR75, CAND2, AGRN, TRMT2A, DUSP28, IZUMO4, ANKMY1, GRB7, TRIM47, PRMT2, RAVER2, TAP1, MAN1C1, C4orf33, ZNF638, CDKN2B, AURKB,
ANGEL2, SOX6, FANCL, DNAJC6, KIFC2, TRAF6, RNH1, FDPS, SLC51A, NUDT19, ATP11B, LPIN1, RRN3, RPN2, MXI1, C1orf35, RBMXL1, MARCHF7, SERAC1, TNPO2, FAM3C, DNAH7, ITGAL, ACKR2, NEDD1,
MTNAP1, RNASE11, DOCK8, WDR55, CDIN1, NUP85, ACOT9, C2orf42, SRRM3, RNF20, SLC39A11, UTS2B, TRAK1, KASH5, GK5, ZNF576, KGD4, SORBS1, SLC25A28, CCDC88A, METTL21A, PTCH2, GLG1, SIAH2, PPEF1,
GPSM2, SLC2A1, CLPP, GSTP1, ADAM9, ALDH6A1, UAP1, KCNH1, DENND2B, CHAF1A, FBXO31, SYMPK, AFG2A, RRP1, GFY, PLEKHA7, FASTKD4, XPO6, KCNA7, PDCD2L, IMP3, DYNC2I2, CHEK2, QDPR, DPP7,
TLE2, NEK1, UCK2, RPL22L1, PROSER2, EXOSC3, SAAL1, ZFP69B, FAM124B, TOR1A, SPDEF, RPL32, SMG9, DPP9, ILF2, CCNDBP1, GMPR, C19orf44, PHF21A, GRK4, WDR82, ZNF79, HIPK3
